# NAD transport

Organism: Mus musculus
Source: Gene Ontology annotations
Aspect: biological process
Evidence codes: IMP mutant phenotype; ISS sequence or structural similarity

The directed movement of nicotinamide adenine dinucleotide into, out of or within a cell, or between cells, by means of some agent such as a transporter or pore; transport may be of either the oxidized form, NAD, or the reduced form, NADH.

Genes annotated directly (2):
- P2rx7 (purinergic receptor P2X, ligand-gated ion channel, 7): acts upstream of or within, IMP (occurs in astrocyte) PMID:17803959
- Slc25a17 (solute carrier family 25 (mitochondrial carrier, peroxisomal membrane protein), member 17): involved in, ISS

Further genes annotated to more specific terms (3):
Slc25a47, Slc25a51, Slc25a53

Identifier: GO:0043132
Synonyms: NAD (oxidized) transport; NAD (reduced) transport; NADH transport; nicotinamide adenine dinucleotide transport; oxidized NAD transport; oxidized nicotinamide adenine dinucleotide transport
Parent terms: is a adenine nucleotide transport
Child terms with annotated genes: NAD transmembrane transport (4)
